Organism: Homo sapiens
Source: Harmonizome dataset GeneRIF Biological Term Annotations
Set type: biological term
Association: gene-biological term associations from literature-supported statements describing functions of genes
Measurement: association by literature curation

Genes (7):
MLH1, TRIM27, BCL2L14, BRIP1, GLA, EZH2, STAT3

Gene list: ablates
